Organism: Schizosaccharomyces pombe
Source: PomBase single-locus phenotype annotations

Genes whose perturbation gives this phenotype (1):
- trz2 (3'-tRNA-processing endonuclease Trz2): trz2-1 (amino_acid_mutation, Not assayed or wild type, transcript expression level) PMID:29954949; trz2-1 (amino_acid_mutation, Not assayed or wild type, gel electrophoresis) PMID:23928301

Phenotype: increased level of mitochondrial tRNA processing intermediates with 3' extensions
A cell phenotype observed in the vegetative growth phase of the life cycle in which the amount of any tRNA processing intermediates with 3' extensions measured in the mitochondria is higher than normal.
Identifier: FYPO:0002590
Synonyms: increased level of mitochondrial tRNA processing intermediates with 3' extensions during vegetative growth
Parent terms: is a altered tRNA or precursor level during vegetative growth; is a increased ncRNA level during vegetative growth
